Organism: Homo sapiens
Source: Harmonizome dataset CellMarker Gene-Cell Type Associations
Set type: cell type
Association: gene-cell type associations by data aggregation
Measurement: association by data aggregation

Genes (8):
- FOXP3 (forkhead box P3)
- CD40LG (CD40 ligand)
- MAF (MAF bZIP transcription factor)
- CTLA4 (cytotoxic T-lymphocyte associated protein 4)
- IL10 (interleukin 10)
- IL17A (interleukin 17A)
- CD4 (CD4 molecule)
- IFNG (interferon gamma)

Gene list: Regulatory T(Treg) cell_Esophagus_Human
Regulatory T(Treg) cell cell from Esophagus tissue from Human (CL_0000815) (CellMarker)
